# Brca1 (breast cancer 1, early onset)

Organism: Mus musculus
Source: ChIP-Atlas target genes
Method: ChIP-seq peaks within 1 kb of the transcription start site, averaged over public experiments; at most 1,000 genes are listed

Genes ranked by mean peak score (24):
Oasl1 Rps29 Asmt Naaa Sgo1 Vmn2r112 Mtmr7 Vmn2r4 Dhrs3 Speer4f2 Ldhb Kif1a Spata31e2 Speer4f1 Ltk Hba-a2 Hba-a1 Gja6 Srebf2 Gm9758 Npm2 Hmgcs1 Ilf2 Clec2d
